Gene set: H3K4me3_skeletal muscle myoblast_hg19_1
Species: Homo sapiens
Database: Harmonizome dataset ENCODE Histone Modification Site Profiles
Set type: histone modification site profile
Association: gene-histone modification site profile associations by modification of histone near gene in cell line
Measurement: histone DNA-binding by ChIP-seq

Genes (2163):
CALHM2, YJU2B, CD109, RTRAF, CDC42EP1, BIK, CALB2, ARHGEF12, CDC20B, ATP6V0A1, ADAT2, ARMC6, BTG4, CCZ1, CD2BP2, ALDH1L1, CDH6, BOD1, ANKRD27, CCT4, CCDC141, ATP6V1A, APEX1, ARHGEF10L, ABCD2,
ADAMTS2, APOC1, FAM174C, AFMID, ARK2N, BBS10, AIRIM, AP4B1, CCAR2, ALDH1L2, ALX3, BLOC1S6, BBS4, FSAF1, BRD3, CCDC93, CD68, AP5Z1, CDC42SE2, ATAD3B, ARL6IP4, C1orf122, CARF, CCDC24, ADGRG2,
CDK5RAP1, TMEM250, ABCC3, BORA, ATIC, GOLM2, C22orf39, AGO4, ACOX1, CCT6B, POPDC1, ACYP1, CFAP184, AARS1, ACLY, ARHGAP32, ATF7IP, CAP2, SPINDOC, AMD1, CBY1, ATRN, ABCF2, C22orf23, ARMC9,
C2CD2, ADAM17, ADGRV1, ANAPC4, ARHGAP11A, ATXN10, BSDC1, CD1D, GATD3, LY6S-AS1, ACSL1, ABCA2, CCDC184, ANK3, CENPT, ATXN1, ACSS2, BCAS2, ARC, ADRB1, ANKRD35, C4orf46, ATRNL1, AP1B1, ATP6V0D1,
CBR1, CCDC174, POLR1G, CAPZB, APBA1, BAGE4, TMEM266, AMZ2, CCNG1, C4orf33, ALDOC, BAX, ABT1, ATP5F1B, ARMCX2, CCR10, ARL4D, CCDC22, ATG16L2, RNF32-DT, CBFA2T2, C1QTNF1, ARFIP1, ASH1L, BRWD1-AS1,
CEP164, ANKRD46, ARMC5, MYG1, ADCY3, AP3S1, MTRFR, ADAM15, ANXA3, LINC02908, AMIGO3, FERRY3, CCDC140, AGAP11, CACHD1, AURKAIP1, APPL2, CCDC32, PRMT2IP, CENPH, ALDH1A3, ARHGEF25, CBLN3, C1orf52, ADRA1B,
C5orf63, ATP6V0E1, ANKRD39, ABCB9, C1QTNF4, CFAP58, CEP97, ANKRD42, ARRDC1-AS1, ATP8A2, ADI1, TRAPPC14, ADD3, CCDC71, ATP1B3, ZNG1B, CALR3, CCDC28A, C1GALT1C1, ALG8, ANKRD45, CDK8, AOPEP, CCNJL, CDPF1,
CDKL5, AK8, ARRB1, ABHD11, ABHD12B, ACOT13, ARHGAP18, ANKZF1, CCDC83, ALG2, RTL10, ADAMTS4, ARPIN, CCDC90B, ARL15, CCDC124, CDO1, ANAPC11, C3orf52, C9orf50, CATSPERG, CCND2, CEP57L1, ARHGEF6, CENPF,
C1orf54, ACTA1, CCL2, CASP2, C18orf54, SGF29, ABAT, AMDHD2, CBARP, CDKN2A, ARL8B, ACADL, C1orf21, CDC25A, C2orf15, CLBA1, ALG10B, ADGRL1, AGPAT5, ATP10D, ODAD1, BRI3BP, ARMC7, CASP7, AKAP12,
C6orf120, ATP6AP2, CD82, ABCA7, ANKRD52, CAMTA2, ECRG4, CCT5, ADAM19, ARHGEF7, CCDC38, ATP5PB, COA8, ADAMTS7, C8orf82, CAB39, ANGPTL4, BEX4, ANKHD1, ASCC2, CEP57, ATG5, ARFGAP1, ATP13A2, ADAMTS19,
ANKFY1, MACIR, BRD9, CFAP119, BMAL1, NAXD, CACNG6, AP2S1, AP4E1, BMF, CCDC121, ANKRD63, TCIM, CCNH, BTBD7, ASB7, BDNF-AS, AAGAB, ARRDC4, ADAM32, BRSK1, CFAP276, AKT2, ODR4, ADAM10,
ARHGEF26-AS1, C8orf44-SGK3, BEND3, ATG2B, CASP3, APEH, CBS, AHCYL1, CCDC163, CDCA2, AHCTF1, GPRASP3, CELF6, BATF2, ARL8A, CAT, CALR, C3orf38, ATP5F1A, DMAC2, CACNB1, CARNMT1, BBLN, SNHG32, BRCA1,
ART5, AGT, CDC42EP2, ARHGEF40, BCL2L2, ASPH, CCDC62, APBA3, B9D2, ASXL2, ACTN4, CCK, CDK17, CSTPP1, CAPN5, BFAR, BUB1, BCL2L2-PABPN1, ZNG1C, ATF2, AARS2, CCDC69, CDC5L, AMFR, CEP76,
CCS, AP2M1, ALCAM, CCBE1, ABHD3, CCNI2, AAMDC, ANKRD11, CEP72, ACTL10, ARSI, ATP8B2, AGO2, BARHL2, BICDL1, ANGPTL2, CCDC68, CENPM, CDK5RAP2, CEBPD, CCDC112, ALPK1, AEN, ADHFE1, ALKBH7,
CDC20, BTN3A2, CACNA2D3, CASP4, ANAPC15, AP3M2, AGGF1, CELF5, ARFGAP3, BAG4, ADAMTS15, C11orf86, ADAMTSL5, ANKRD18A, CDK1, GET3, CC2D1B, ANP32B, ARPP19, CADPS2, CCT7, BMPR2, CCNB1IP1, ARHGEF9, CDNF,
ALDH16A1, ART3, ATRX, MIX23, CABIN1, ATRIP, BACH2, BEST4, BRAP, CEP15, DOCK8-AS1, ADAMTSL1, ADRB2, CCDC51, ATR, ATP11A, ACACA, CEP68, CCNDBP1, C1orf94, BCKDHA, ATOH1, ATP2B2, CAD, CAMK2D,
ACVR1, CFD, CDK12, CENPO, CEBPZ, BCL6B, ANKMY1, CCDC89, BABAM1, BIRC5, CALY, BAZ1A, ARHGAP12, CAPRIN1, AP3B1, CCDC13, BABAM2, ALAD, CDS2, ALG1, CDKN2AIP, BMS1, ATP6V0E2, ADAMTSL4, ARAF,
LTAP1, ADAT1, BRIX1, ATP12A, CDC123, CACUL1, BMI1, AGPAT2, CD276, ANKRD44, BGLAP, ANO5, AGL, ARL3, ANKRD37, CABYR, CEP192, ANAPC2, CCDC122, GON7, VXN, PKD1L1-AS1, CCDC7, ADAMTS6, BARX1,
CAPN2, ADAMTS14, C11orf65, NDUFAF8, SMIM29, B4GALT6, CCDC178, APC, FAM241A, C1orf174, ATOX1, CCDC28B, CD46, CCDC159, ADRM1, BPGM, APOBEC3F, ACTR3B, C2orf68, ADAM12, ARX, C9orf40, REX1BD, ACTR5, IFTAP,
AXIN2, AGFG1, BFSP1, ATXN2, C11orf91, ANKRD28, BLOC1S5-TXNDC5, ANG, CETN2, CCNO, CAPG, BAZ2A, LINC02913, ATP1A2, QTGAL, ALG11, CABP7, ATXN2L, APPL1, ALMS1, ARAP3, CEP85L, BTN3A3, ARMC10, CCDC185,
ATP6V1C1, ARMC3, STMP1, ARL2-SNX15, CCT3, ASB3, ACAT1, BLM, ARIH2OS, RLIG1, ARAP2, ARF6, CABP1, AIFM2, ZNG1E, CELF4, AUTS2, AKR1E2, CIMIP6, ASIC1, ANLN, CCDC25, ASH2L, ALG6, C4orf51,
CDIP1, CYREN, ARMH1, BRF2, VPS35L, ARID5B, CCDC50, BIRC2, CCDC71L, CCNYL1, ACTMAP, AP2A1, CDH2, ANKRD33B, AMIGO1, ACAA1, C12orf75, ADIRF, CDC14B, CABLES1, ABL2, CENPN, B4GALNT1, ARHGEF18, BAGE,
CBR3, CDC7, ANKRD40, XTBD1, ALX1, ATP6V1B2, MEIOC, ADORA1, ANKRD36BP2, ASPHD1, ATP2A2, C8orf76, ARGLU1, BTC, ARAP1, CABLES2, ABTB1, ANKRD13C, AEBP2, FAM120A2P, AFF4, CCDC150, ARHGAP4, CA8, IHO1,
ATAD2B, CCDC148, ATM, BTN2A1, CCSER2, ACTN2, ACOT12, ABCA17P, ASF1A, AP3B2, BAP1, ADPRS, C2CD4A, ABHD10, BET1, AARD, CCDC47, AAR2, ANKEF1, C1D, ASB1, AMER3, ARPC5L, ABCB8, APBB2,
C3orf80, C8orf33, ATOH7, ANO3, ASXL1, BAGE3, ADAP2, ASB8, ATF6B, ARID3C, BAMBI, AKTIP, CCNF, AXDND1, ATF1, C14orf39, BMPR1A, CDK10, ARL6IP1, TMEM267, CDC26, ATF5, B3GALT5-AS1, BHLHE22, CENPS,
ARHGAP10, AMER1, ABHD4, CCDC169-SOHLH2, AP3D1, POPDC1-AS1, CARS2, CEP126, CCDC40, CFAP65, APLP2, ACSL4, APMAP, ARL4C, ARHGAP11B, C9orf85, C2CD4B, ARTN, CCAR1, AP4S1, CCDC175, BMS1P4, CAPRIN2, ANO10, ATG3,
C15orf40, ARHGEF11, DNAI7, ADSL, CDKN2A-AS1, BMP8A, ADRA2B, ABCF3, CEP85, CENPV, ACTL6A, ALDH7A1, ARPC1A, SVBP, PAXX, CCNB2, BHMT2, CENATAC, C17orf100, ARID3B, APOBEC3D, C1orf159, CARD8, BRD8, PCOTH,
ATXN7L2, BKGD, CCNJ, CACNG1, BROX, DRC2, BMAL2, C5orf22, ATF7, ADO, ATP5MC2, BCAS3, CADM1, BEAN1, ACSBG2, ARMC8, C16orf95, BAALC, ADH5, C1GALT1, ANKRD12, BCL9, AUNIP, BRAT1, ANKRD30BL,
AGAP1, AVPR1A, ABCB4, RBIS, AGBL3, ABI3BP, MTRES1, CAPNS1, CCDC78, CA11, ALS2, CATSPERD, ANKRD34B, ADCY1, BBS1, AGPS, ATP8B1, ACTR10, ABCC1, BMS1P1, CFAP263, ANO6, CALCOCO2, AK3, ARHGAP21,
CDK11A, CC2D2A, AKAP17A, ATP2B3, ALG14, CENPA, ARRDC3, ATP6V1G2, ARHGEF26, BBS7, AGTPBP1, C2CD3, KNL1, ANKS3, ASB13, ABHD5, BRCA2, CENPS-CORT, CANT1, B4GALT4, AGA, CELSR1, ADCK5, CACNA1B, ARSJ,
CCDC92, ARMCX4, ARHGEF3, AMACR, CEP70, BCCIP, ADPGK, APH1A, CEP290, SPRING1, ATF3, ANK2, BTN1A1, BRPF1, ACSL6, ATE1, CDCA5, B3GAT2, BANP, AP1AR, CCDC88C, CDK7, APPBP2, C5orf24, BCL10,
B4GALNT4, CDH8, C8orf34, CDC37, ACSL3, CD99L2, BRINP3, AVPR1B, METTL26, BANK1, ABLIM1, AHSA2P, ATP2B4, CCDC8, CCDC15, APOBEC3B, ANKRD13D, BSCL2, CDAN1, ALG13, COXFA4L3, ARID4A, ATP6V0C, ACOT9, ASAP3,
ANKRD26, CAMK2N1, CALU, AS3MT, CDR2, CELSR3, ABI2, MISO1, ATF7IP2, BBS9, ARHGEF37, BACC1, CEMP1, C1S, CD55, ACTA2, B9D1, ACTR8, CD274, CFAP95, CERS1, CEP120, APTX, LMTK1, CDC37L1,
ERG28, C2orf72, CACFD1, CCDC14, C1orf216, CCDC74A, CCDC146, AZI2, CASC3, A4GALT, ACAN, CAPN7, CELF1, CERKL, ADAR, ATPAF2, ANK1, CES2, PAK6-AS1, C20orf96, CCDC86, CALM3, ANKMY2, CFAP43, ATP9A,
ATXN7L1, APLF, CDKN2B-AS1, CENPW, AMN, APCDD1L, NCBP3, AP2A2, CD99P1, MICOS13, HPF1, VMA22, CEP350, AMPD2, AVPI1, ARFRP1, ABHD14A-ACY1, AHR, BCS1L, CEP41, B3GAT3, CACNA1C, PRXL2C, BMP2K, CDYL2,
BTRC, ACBD3, SPOUT1, CCP110, ALOX5, ATP5MG, BAG5, C5orf15, CLMB, ARL13B, MIR1915HG, ALPK3, CD72, ATP7B, ARHGAP5, AAK1, ARMCX5-GPRASP2, AKAP1, C3orf70, CC2D2B, ATRAID, APOBEC3G, CARD9, CCDC110, ADIPOR1,
ATF6, C21orf91, CCND3, ASTE1, ATXN1L, ASB5, CFAP221, C11orf58, AP1M1, AKAP8, AANAT, CCDC6, AK1, ATP5MJ, CDH24, ARPIN-AP3S2, C1orf220, C1QL1, HROB, BRINP2, CIMIP5, ASCL1, BDH2, CARD10, BRPF3,
CFAP36, CERK, ADAMTSL3, ADAM22, ACVR2A, ANGPT2, ALYREF, C20orf144, ABCG2, ADAMTS20, ATP5MF, ABCA3, ADRA1A, C19orf12, CBLN2, CDC42, B3GALNT1, CFAP418, LINC02909, C11orf96, ANKAR, ADGRG6, CAMSAP2, SNHG28, ANOS1,
BMPR1B, ANKS1A, APOBEC3C, UQCC6, CFAP410, CFAP46, AGTRAP, ARHGEF39, BSN, ASXL3, C10orf67, AUP1, CAMK2N2, C18orf32, CDH4, CDK16, ATP8B3, CCDC160, ADAMTS8, CFAP68, B3GLCT, BLCAP, CACNA2D1, CCDC138, CCDC186,
BEND5, ARHGEF28, CCDC3, ARIH1, ARL10, BEND7, AOX1, CDT1, C11orf68, ABCA5, CBLN1, ATP5ME, BOLA3, ACAT2, CBLB, CD151, BIRC3, C11orf52, CEBPA, ACP2, B3GNT7, AURKA, ADM, LINC02872, AKAP10,
ARRB2, ACOT2, C2CD2L, MAIP1, CFAP20DC, ZFTA, CDK11B, ASNS, CCDC177, CDK2, CA2, TIMM29, ANKRD20A11P, CFAP161, ARID2, ARMC1, C19orf44, BCL11A, CALCA, AIMP1, FAAP20, ALPL, BDKRB2, ATP5F1D, CEP152,
BTF3L4, CCM2, AVEN, BRME1, ATG9A, BBIP1, BAALC-AS2, ATP2A1, ADSS1, ACTR1B, ARMCX6, CAPS2, AHI1, ABLIM3, CAGE1, ASTN2, ADGRB2, AVL9, CALCOCO1, BPTF, CCDC102B, GRK2, STUM, CHLSN, AKT1,
CD8A, CCDC137, CBX6, ANGEL2, C10orf71, C1RL, BRK1, ZNF22-AS1, RMP64, AK9, ACBD7, CFAP69, ATXN3, CCDC97, ARHGDIA, MOSMO, CCDC171, CDC14A, CA3, TLE5, C14orf119, ACAD10, BTBD19, ANTXR2, BCL7B,
ATG2A, AIP, CCNE1, ARL6IP6, ARL1, BRMS1, AIDA, ATP5F1E, ATP6V1G1, ACBD5, SPACA9, ATP6V0B, ATP5MC3, CAMK2B, WDCP, ANKLE2, INTS13, ACVRL1, SELENOH, CA14, CDH3, APOL2, ARL5A, ADAMTS9, PGGHG,
C12orf42, ALK, ACSF3, ACP1, ACSF2, ALDH1B1, CACTIN-AS1, CCND1, BRD1, CDKAL1, CD40, CACYBP, ASRGL1, CDK5RAP3, BCAT2, ADAMTS3, CCKBR, CCDC12, SAMTOR, CDKL2, C9orf72, CCDC34, BNIP1, ALDH4A1, ATP13A1,
BUB3, CCDC57, ABHD13, CADPS, CCDC63, ODAD2, EPOP, CCSAP, ACTG1, ARMCX5, SPMIP4, ANKHD1-EIF4EBP3, ADRA2A, AMOTL1, AMMECR1L, CDK19, CEP112, AFF2, CCDC42, AIFM1, ATXN7L3B, CD320, ANKS6, CARINH, BRMS1L,
ARHGAP26, ABL1, ANKRD49, ATP1B2, BMP8B, BICD2, BNIP3, CCDC39, AKR7A2, CDKL3, CASC2, ATAD5, C8G, CADM4, ACAA2, APAF1, BAG1, CCDC157, ANKRD65, ADD1, AKR7A3, ALDH3A2, BHLHE41, TMEM268, ACP6,
ANKRD9, C10orf88, ADAMTS10, CASKIN1, CARHSP1, CBX2, CFAP90, CDS1, B4GALNT3, ALKBH6, ABCD1, ACAP3, CEP170B, BACH1, CACTIN, BEST3, ANGPT1, ACADS, AUH, BEND6, AGBL4, CCDC77, ADGRA1, ARHGAP31, ANKRD53,
ADAMTS17, CD38, ACBD4, ABHD14A, ADGRA2, ARHGAP40, ANKRD34C, ALDH9A1, C17orf75, C16orf86, ADNP2, ARL6, ARFGAP2, ACOT8, ANKRD13A, MTNAP1, CFAP100, AKR1B10, CEP135, CACNG2, AK5, CENPP, CBX7, CEP295, C12orf56,
ATF4, CCSER1, CACNA1A, ANXA1, CDC73, AFAP1L1, BUD31, C18ORF21, BCAP29, C21orf91-OT1, BTAF1, AHSP, ACO2, ACAD11, ARL5B, C1QL3, BEGAIN, BMERB1, CASZ1, AMOT, CDC34, CD160, DMAC2L, GPAT4, CDCA4,
CCT6A3P, CCT6A, CACNG4, BOK, ATAD1, ATG101, CCDC169, CDC42BPG, C1orf56, ADCK1, ATP5PF, ARHGAP6, ATP5PO, AKAP7, ANKRD34A, BTBD2, CEPT1, ACE, S1PR3, AFAP1, BTG2, AATF, CAMK4, TEDC1, CENPK,
CABCOCO1, ASCL2, CDKN2B, CA12, CACNA1S, CRYBG1, BTBD6, JHY, ANGPTL5, CDC25B, CATSPER2P1, CC2D1A, ABHD17A, CCNI, BBS12, ATAD3A, CDADC1, ABHD15, APOL6, CDKN3, B3GNT1, CBR4, ANXA7, ATP5MC1, C9orf78,
CD164, CDV3, BORCS7-ASMT, ADGB, C9orf43, CCDC106, ACYP2, CCNC, CAMLG, B2M, CCDC9B, ARMCX1, CASP8AP2, DEMA1, CENPI, MRNIP, HDIP1, CEP19, EMSY, ALKBH8, ALDH1A2, CARM1, ARRDC2, ANPEP, C16orf46,
ATP10A, RMC1, CDCA7L, ATL2, CD70, ASB16, APH1B, ASF1B, CIMIP2C, CDC42BPB, AK4, ADCY2, ARMC2, ANKRD36, ARF3, CASC15, BCL7C, ATXN7, ACTR6, APBB1, ARSB, CASP6, ABCB7, TRIR, KICS2,
CECR3, BOLA3-DT, ATXN7L3, ACSS1, CDKL1, ADRB3, CENPE, ARHGDIG, ARSA, ATP1A3, BID, CACNB2, ARHGAP23, C1orf74, APOOL, B4GALT2, CBX3P2, CAND1, MAPDA, LINC02817, ALKBH5, AOC3, CENPB, ATG12, AKIP1,
CDCA8, NAXE, BARX2, CDKN2D, C6orf141, ATL1, C2orf69, BRF1, ADAT3, CCDC59, ADORA2A-AS1, ANO2, BBS2, AIG1, ALKBH2, ALG5, CENPC, AFAP1L2, ATP5F1C, ATP7A, CAPN1, CCDC126, B3GNT8, C17orf58, BTBD1,
AVPR2, ASIC4, ABHD14B, CPAP, CCNT1, ADM2, ADIPOR2, BNIP3L, C2CD5, ANXA4, BRWD3, BLOC1S2, BLOC1S3, AQP3, ANKRD17, ARID1B, AKIRIN2, CERS2, C7orf57, BEX2, CCT6A2P, ADGRB3, BRIP1, API5, ADK,
CFAP210, ABCA1, CFAP97D1, AGRN, CCNA2, ANKRD31, ANKLE1, ATMIN, ATP5PD, ARPC1B, AKAP13, CFAP61, CCDC170, BCL11B, C1orf53, BMP6, LINC02875, BTBD8, CCDC167, ARFGEF2, C12orf60, ASAH2B, ACTR1A, CAND2, AIFM3,
AGPAT3, C1QBP, B4GALT7, ARV1, AMDHD1, ARHGAP19, AGPAT1, ATG4D, BOC, AK7, ACHE, C4orf36, AHNAK2, BIVM, ANGEL1, CADM3, BCR, ATG14, AP4M1, APOLD1, BEX5, CEP55, ADGRL4, ASL, AMN1,
B3GNT2, BCAN, BOP1, BCL7A, ADGRD2, RIMOC1, CCDC85B, C9orf163, AP1G1, C1QL4, CERS5, CEP63, CENPQ, ANKRD10, ALKBH4, CD59, CDK5R2, BAZ1B, ALDOA, APOM, BTN3A1, ABCE1, ODAD3, CFAP206, CDC16,
ARID1A, CBX3, ASB16-AS1, C12orf57, DEPP1, ANAPC16, ADGRE5, CAPZA1, CDCA3, C19orf48P, CENPBD1P, ARID3A, ATP6V1D, CAMKMT, ATP1A1-AS1, CERS6, BAGE2, AIMP2, ARG2, ANKIB1, CDH18, C1QTNF6, SHLD1, BRAF, CDK9,
CBX8, ANKRD29, ADCY5, ADCK2, COQ8B, ACOT4, AKAP9, AQP1, BAIAP2, DCPH1, CERCAM, AP5M1, ALDH6A1, C1orf35, CENPU, ARCN1, ANKRD20A5P, AASS, BOD1L1, SLIRP-OT1, TOP6BL, AP3M1, BTF3, KCNJ5-AS1, CDKN1B,
ARFGEF3, CDCA7, ABTB3, AKT1S1, CFAP97, BZW1, BATF3, KYAT3, CBX1, BMP3, ACD, C11orf71, APOA1, CEP83, LINC02693, ANKRD18DP, B4GALNT2, C1orf50, ACTRT3, CDHR2, BCL2, CAMK1, BTN2A2, CFAP57, ABHD8,
CDH11, CEBPB, ASPSCR1, AACS, ASAH1, BLZF1, ABHD17B, CARNS1, FIRRM, TEDC2, BZW2, ARHGAP5-AS1, ATG4A, AGTR1, ASPM, B3GNT4, ABCC5, ABCC8, FAAP24, NOPCHAP1, C2orf76, CCDC43, ARID5A, AQR, INTS15,
LIAT1, ANKRD36B, ANKRD54, AAMP, BAK1, ADGRA3, BCO2, CEP44, C14orf132, BUB1B, ACAP2, FAM241B, CENPL, BGN, AREG, BASP1, CBX4, QNG1, BYSL, C5orf34, ATG7, CDON, C6orf132, ATP11B, ATP2A3,
BTBD3, PIERCE1, BDP1, BPHL, CCRL2, ARPC4-TTLL3, PALM2AKAP2, B4GALT3, BEST2, AFG3L2, CCDC88A, CAMKK1, B3GALNT2, CA5BP1, TWNK, CCDC127, BTBD9, ATG10, ATP1B1, BNC2, AZIN1, AKR1B15, CZIB, CCDC152, CBX5,
CCDC107, BLMH, CATSPERT, ADRA1D, CALCB, ACVR1C, ADORA2B, ACRBP, AP5S1, B3GNT5, NICOL1, ARL5C, ARHGAP1, ADCY9, CD2AP, CCDC136, CAPN15, ALG3, CATSPERE, TRMO, ATP6V0CP3, ADCY4, ASPHD2, DORIP1, APOL1,
CAMTA1, CHCT1, CCDC117, ADA, BDKRB1, ADAP1, FAAP100, BRD7, C1orf115, CCNB1, ATP6V1E1, C19orf25, ABTB2, ABHD6, CFAP77, ATP6V1H, ZNG1A, ACVR2B, APLN, ARL6IP5, ALDH18A1, CACNA1H, FMC1, ATP8A1, BNIP2,
ADSS2, ATP6V1F, ARHGAP33, CEP170, ANAPC7, CCZ1B, ANXA2R, AADAT, CCDC134, CDK18, ACTR3, C14orf93, ARVCF, CDRT15P3, AGMAT, CDC23, BTG3, ADPRM, AP1G2, CFAP74, ACTC1, ARNT, ARMH3, AQP5, CDC40,
C1RL-AS1, CCDC61, CCDC142, DNAAF8, ARHGAP44, CDC42BPA, ABCD4, ANKRD16, CETN3, ALDH2, ACTN3, ABHD1, BET1L, BCAR3, BECN1, CAPZA2, ABCG4, CD24, APOO, BRWD1, ATAD2, GRK3, CAMKK2, BOK-AS1, ASS1,
ARL14EP, ATP6V0A2, B3GAT1, CDIN1, ACKR3, ARHGEF2, AASDHPPT, BRCC3, AMZ2P1, TMEM121B, AKAP5, INSYN1, VPS50, PEX39, ANAPC1, BOLA1, AGK, ACTR2, ACOX3, YJU2, CEND1, HIKESHI, DNAAF19, AP1S1, SLF1,
AMPH, C21orf58, C7orf25, BNC1, LINC03042, APLP1, CA5B, AGPAT4, ANP32E, AGBL2, AKAP11, ABI1, CDHR1, CD47, ALX4, INAVA, BRSK2, TSLIG2, AKR1A1, CDH23, C1QTNF2, CPLANE1, ABCB10, CARD6, CDK4,
ACAD9, C12orf43, CCDC82, ASCC1, BIN3, BCKDK, ANKRD19P, CALB1, CAMKV, ATG13, ADAM33, APP, ACER2, BAG2, ATP6V1C2, C8orf44, ABCB6, WASHC3, BUD13, APCDD1, BSPRY, ARL9, CCT2, CEP131, CACNB4,
BTD, AHCYL2, CAMK2G, CEBPG, ABHD12, BSN-DT, CCDC181, ANXA11, CCNE2, ACY3, BBOF1, ABRACL, BCL2L13, AGBL5, ATG4B, BCL9L, CBLL1, CCDC66, ABLIM2, APIP, ACIN1, BLVRB, CCDC102A, ATG4C, AURKB,
AKIRIN1, BICD1, ADAM23, CD58, ANKRD50, ARL4A, ACER3, CASKIN2, BCAM, AREL1, ADNP, ALG9, CCNL2, DNAAF9, CCDC180, ABCD3, DGLUCY, CDIPT, AFF1, CARD19, CEP162, CETN4P, BCL2L12, ARPC2, ANKDD1A,
C10orf95, BMPER, PGCKA1, BORCS7, ALG10, BANF1, ADAM11, ACO1, C15orf61, HDHD5-AS1, BTN2A3P, CASP9, CDK20, BOLL, CCNT2, ARMH4, CAMSAP3, CCNA1, CCDC144BP, RIOX1, AK2, CACNA2D2, AP3S2, AASDH, ADISSP,
NOCT, ATP6AP1, BCL2L11, ASNSD1, C6orf62, CFAP299, C8orf48, C5orf52, CDA, C6orf118, B3GALT6, C2CD4C, ARIH2, CDC42EP5, BLOC1S5, CEP250, BCL3, CDC25C, CAMK1D, CDC6, CA13, ARHGAP19-SLIT1, B4GALT5, ADARB1, BBS5,
AGFG2, ABHD18, AHCY, BAIAP2L1, ANXA6, ARHGAP29, SHFL, CACNA1D, CALCRL, BCAS4, CCDC87, BCAT1, RPP38-DT, AP2B1, C10orf53, ADD2, ANP32A, CYBC1, BCLAF1, CDR2L, CASD1, BBX, HAPSTR1, CD14, CCPG1,
CANX, CDK13, CFDP1, AMER2, CCT8, CFAP52, CD83, APBB3, BCO1, CEP89, CALM1, BAGE5, CCNG2, ARPC5, ACCS, CAST, KYAT1, C6orf52, C19orf47, AZIN2, ADRA2C, AFTPH, ADAMTS16, CD200, ABHD17C,
CA7, BARD1, ANKRD2, ACVR1B, ALG12, ARHGEF10, C8orf58, CEP78, CDC42EP4, APRT, CCDC85C, CFAP53, CFAP73, BRINP1, ASCC3, ANKS1B, ARHGEF1, CAMSAP1, AXIN1, CD302, C11orf24, BCAP31, CIROZ, AAAS, ALDH5A1,
BAD, CDCP1, ARHGAP24, CDC27, PVALEF, TMEM132E-DT, CASQ2, CD34, CFAP47, ALKBH1, C3orf62, BST1, CAB39L, ARSD, ACAD8, BPNT1, ADCY8, AFG3L1P, ARHGAP42, CECR7, C11orf87, ADAM9, COQ8A, ARRDC1, CELSR2,
ARF4, AARSD1, AGO3, ARL2BP, ADPRH, RAB5IF, CDK5R1, ACOT11, ARL16, ANKRD24, ARMCX3, ACOX2, ATP9B, ARNT2, ACTB, ABCC10, ATPAF1, ATL3, AJM1, ANAPC10, CCNK, ASB6, ARID4B, ILRUN, PHAF1,
CRMA, BAZ2B, ARHGAP17, ALS2CL, ADGRF3, CDC45, BEX1, ACBD6, CAP1, BCOR, BLVRA, ATP5IF1, ALAS1, CARS1, AP1S2, ADCY6, ACTN1, ARHGAP20, C6orf89, B3GNT9, C2orf42, ADGRD1, BLOC1S4, CACNA1G, EPCIP-AS1,
CFAP70, CAV2, CDC42SE1, CFAP298, CADM2, CFAP20, ACADSB, CEMIP, ADGRL2, AMPD3, CEP95, ARHGAP22, RUSF1, CAPN10, CFAP300, ABCA11P, YWHAH-AS1, ARFGEF1, ABCC4, ARPC3, C1R, LINC02897, BTBD10, ARFIP2, C1QTNF8,
ARPC4, ARSK, APEX2, LINC01621, ANO8, BICC1, CBL, ASAP1, AKR1B1, ALKBH3, CCDC9, ASGR1, BMP1, FNDC11, MCUB, CBFB, BCDIN3D, ANKH, BARHL1, AKAP8L, AQP11, CCNL1, CASK, CCDC74B, NKAPD1,
CCDC85A, ACSS3, CEP104, ANAPC13, BEND4, ARL2, ACY1, ATP5MF-PTCD1, BCKDHB, ANKRD6, BDNF, AHSA1, ACADM, AMIGO2, CDK15, CCDC18, AP1S3, BACE1, ADAMTS12, ATG16L1, C19orf53, CD9, AIRE, ANKRD18B, C19orf73,
AIF1L, BAHD1, CAAP1, BIRC6, BMP2, ASTN1, C11ORF48, AGO1, ACOT7, FIMP1, ANKRA2, GPAT3, CDKN1C
